microRNA set: OTUB2
Species: Homo sapiens
Database: miEAA, NPInter mature

microRNAs (1):
hsa-miR-125a-3p
